Organism: Canis lupus familiaris
Source: Gene Ontology annotations
Aspect: biological process
Evidence codes: IEA electronic annotation

Genes annotated directly (1):
- LOC119866208 (importin subunit alpha-1-like): involved in, IEA

GO term: entry of viral genome into host nucleus through nuclear pore complex via importin
Viral penetration into the host nucleus where the viral genome passes through the nuclear pore complex (NPC) using the cellular importin transport machinery.
Identifier: GO:0075506
Synonyms: entry of viral genome into host nucleus via cellular importin transport through the nuclear pore complex
Parent terms: is a viral penetration into host nucleus
